Organism: Homo sapiens
Source: miEAA, GO Annotations indirect mature

microRNAs (3):
hsa-let-7a-5p, hsa-miR-218-5p, hsa-miR-26b-5p

microRNA set: nuclear-transcribed mRNA catabolic process, exonucleolytic (GO:0000291)
